Organism: Homo sapiens
Source: Harmonizome dataset PFOCR Pathway Figure Associations 2024
Set type: pathway
Association: protein-pathway associations extracted from figures in published literature
Measurement: association by literature curation

Genes (7):
TLR2 TLR4 CDC42 RAC1 TRAF6 MYD88 HMGB1

Gene list: PMC2949127__F3
HMGB1 signaling events mediated by RAGE and TLR2/4 and therapeutic strategies for cerebral ischemia (Pathway Figure Optical Character Recognition, )
Study: PMC2949127
Link: https://pfocr.wikipathways.org/figures/PMC2949127__F3.html
